microRNA set: Gm13111
Species: Mus musculus
Database: miEAA, NPInter mature

microRNAs (6):
mmu-miR-29b-3p, mmu-miR-149-5p, mmu-miR-7239-3p, mmu-miR-29c-3p, mmu-miR-338-3p, mmu-miR-134-5p
